Organism: Mus musculus
Source: ChIP-Atlas target genes
Method: ChIP-seq peaks within 1 kb of the transcription start site, averaged over public experiments; at most 1,000 genes are listed

Genes ranked by mean peak score (1000):
Asmt, Oasl1, Phf10, Ctnnb1, Znrf1, Mknk2, Cyth2, Calm2, Banp, Pbrm1, G3bp1, Epn1, Utp4, Derpc, Chtf8, Eif4e2, Cirbp, Lmln, Trim59, Aven, Asxl1, Traf4, D5Ertd579e, Raly, Ulk2,
Gmeb2, Gcn1, Odc1, Gorasp2, Csnk1e, Ankrd40, Ipmk, Ubr3, Pank2, Csnk1g2, Nbeal1, Adnp2, Zzz3, Ube2d3, Ptms, Fam168b, Psip1, Dgcr8, Ddx59, Spg7, Nt5c2, Twsg1, Znfx1, Snx5, Mgme1,
Kctd2, Atp5pd, B230219D22Rik, Pnpla8, Pcif1, Brpf3, Cyrib, Prrc2a, Smad5, Tob1, Setd1a, Mcl1, Mia2, Fubp1, Dnajb4, Zfp280d, Gna12, Eif5, Zfp24, Adrm1, Zfp326, Myl12a, Grb2, Cnot6, Ldlrad3,
Ing5, Plcg1, Kbtbd2, Nfyb, Gatad2a, Ezh2, Nsmce4a, Erdr1x, Ext1, Rfx1, Zfp384, Grk6, Rhobtb3, Specc1l, Kctd6, Prdm10, Ankrd11, Ppp2cb, Zfp609, Tbk1, Atxn7l2, Gnb1, Fxr2, Nipsnap2, Slc25a33,
Tpst1, Ctbp1, Camsap1, Nucks1, Zfp341, Khsrp, Zfp512b, Tead1, Taf10, Dennd2a, Rnf220, Ehmt1, Dlgap4, Pkd1, Arglu1, Scrib, Cpsf6, Limd2, Zfp236, Caprin1, Btaf1, Pom121, Tgfbr1, Zfp639, Sft2d3,
Rnf19b, Ccm2, E2f1, Srsf10, Ppp2ca, Smarca5, Crebzf, Kmt2b, Ddx39b, Pcgf3, Eml4, Tcf3, Arih1, Pak2, Spin1, Egln2, Rnf146, Ywhah, Lrrc58, Zbed4, Rbm15b, Phc2, H1f10, Trim28, Mapkapk2,
Nt5dc2, Get4, Hmgn2, Cnih2, Siah1a, Kansl1l, Ints15, Synrg, Pabpn1, Kdm4b, Dnajb14, Prrc2b, Tmem259, Hp1bp3, Ubtd2, Btg3, Ptov1, Actb, Ppm1a, Map2k2, Coq2, Hbp1, Rnf111, Fermt2, Evl,
Srsf6, Npnt, Gclc, Arnt2, Hnrnpab, Strn3, Ap4s1, Mier1, Fign, Ncor2, Lin9, Slc39a10, Nckap1, Ptpn21, Pogz, Pcbd2, Nktr, Ptp4a2, Ppp4r2, Dmwd, Gxylt1, Aff4, Psme4, Usp24, Qrich1,
Pigl, Ncor1, Seh1l, Sik3, Ptp4a1, Pafah1b2, Dmxl1, Dgkd, H3c15, H3c14, Zbtb47, Braf, Cdk5r1, Bmpr1a, Eif4g1, Elob, Btbd2, Homer3, Ep300, Fkbp5, Tlk2, Nr4a2, Gtf2a1, Qser1, Pkdcc,
Cisd2, Ppp3cb, Zfp746, Smurf2, Rcbtb2, H3f3a, Wdr1, Ccnyl1, Wiz, Spast, Ppp1r12c, Tmem131l, Tuba1b, Spats2, Coro1c, Ubl3, Paxip1, Brf1, Eif4e, Hnrnpl, Hdgf, Ube2i, Rnf149, Prkd3, Mbd3,
Tatdn2, Brd4, 5031439G07Rik, Sanbr, Ap1ar, Mapkapk5, Luzp1, Cdk8, Arhgef12, Mcu, Washc4, Foxp4, Rela, Atp2a2, Hmgb2, Pknox1, Nufip2, Ubald2, Agbl3, Tapt1, Plekho1, Fnip2, Tmeff1, Fam117a, Inpp5a,
Ddi2, Zswim7, Ttc19, Lrp12, Fzd2, Chic2, Ubr5, Ttyh3, Ppa2, Cenpb, Usp47, Sbf2, Gabpb1, Nck2, Zfand6, Tlk1, Zc3h6, Lsm14a, Lrrc8d, Ctnna1, Syde2, Luc7l2, Trabd2b, Axin1, Klf11,
Exosc6, Ube2q1, Slc35e1, Rybp, Pim1, Foxk1, Rock2, Gnas, Zdhhc17, Bach1, Ppp1r14b, Agps, Cdc34, Rmi2, Mbtps1, Lrrc56, Hras, Zfp592, Gls, Zfp598, Pik3ca, Hnrnpa0, Tdg, Rfx7, Sirpa,
Wdr41, Trim3, Cuedc1, Tpt1, Kdm1a, Atf1, Smad4, Map4k4, Zranb1, Hipk3, H6pd, Rcor2, Dek, Adnp, Ppp1r2, Dedd, Gjc1, Zfp91, Lpxn, Bcl9, Ube2d2a, Tor1aip2, Tor1aip1, Zdhhc5, Ppia,
Hnrnpd, Gpcpd1, Brwd1, Plekhf2, Tmem243, Rnf103, Wtap, Sumo3, Rap1b, Actg1, Noct, Mthfd2l, Topbp1, Tmf1, Mtch1, Nudt3, Kansl1, Phlda3, Pank3, Pnrc1, Nacc1, Nedd4, Dusp5, Notch2, Lmo4,
Dgkz, Cbx4, Sox12, H2az2, Pithd1, Ube2h, Fjx1, Zcchc14, Rtn4, Cul1, Ankrd50, Rmnd5a, Mafg, Akap11, Pdlim5, Ddx6, Wdr5, Ptpmt1, Nrf1, Hes1, Dip2b, Dennd5a, Atxn7, Lzts2, Rnf169,
Ptk2, Srsf4, Hipk1, Zc3hav1l, Ncoa5, Elk4, Eif4enif1, Nudt4, Zfp292, Tesk1, Prkar1a, Ahcyl1, Rnf2, Sumo2, Myef2, E2f8, Casc3, Fcho2, Ino80, Mprip, Tnks2, Map3k9, Pet117, Kat14, Ctdsp1,
Pmpca, Entr1, Zdbf2, Uri1, Tacc1, Dnajc25, Ebag9, B3glct, Trafd1, Tmem165, Angel2, Shroom3, Klf3, Bri3, Marcksl1, Acot7, Morc3, Adipor2, Zbtb41, Meaf6, Srrm2, Fam120a, Scaf11, Ptpn11, Wsb2,
Pofut1, Plagl2, Man1a2, Dyrk2, 4921524J17Rik, Qtman, Arhgef10l, Zfp532, Nup153, Epb41, Atn1, Adpgk, Zfp644, Tnpo1, Errfi1, Sh3rf1, Rhobtb1, Bola3, A930033H14Rik, Sirt1, Fbxo31, Hic2, Dcbld2, Cdc42, Fasn,
Ybx1, Rac1, Irf2bp2, Gtf2a2, Rufy1, Nap1l1, Zfp740, Eeig2, Csad, Zfat, Ppp1r12a, Gsk3a, Sipa1l2, Galnt1, Stk38l, Chmp5, Bag1, Lpp, Pi4k2a, Nkain1, Enah, Tmem240, Grip1, Cep43, Cdc42bpb,
Ttc28, Reep3, Mllt10, Coa8, Bag5, Bzw1, Ythdf1, Mef2a, B4galt5, Dnttip1, Adipor1, Klhdc2, Hnrnpa3, Arhgap21, Dvl3, Zfp518b, Arhgdia, Tm9sf3, Abhd17b, 1110059E24Rik, Rras2, Ube2j1, Dcun1d1, Zfp219, Maml1,
Frg2f1, Foxj3, Arl5a, Arhgap17, Tmcc2, Rhou, Tulp4, Grk2, Dipk2a, Mpzl1, Rbpms, Kmt2e, Grid1, Cmtm4, Ahctf1, Rps6, Ranbp9, Wdr53, Mapk6, Fbxo45, Klhl23, Rgs12, Rb1, Lbr, Tmem65,
Gatad2b, Zc3h12c, Ccne1, Zfp217, Taf4, Fbxo30, Sec24b, Ktn1, Sbk1, Lig3, Klf4, Strbp, Hspe1, Hspd1, Acvr2b, Zbtb39, Rnf216, Ppp2r3a, Ckap4, Phc1, Atxn7l3, Zfp281, Dpysl2, Ctcf, Usp12,
Ssb, Mogs, Wbp4, Elf1, Dync1h1, Rab7, Zbtb44, Epc1, Thap12, Rab5if, Neo1, Shf, Patz1, Zfp523, Zbtb38, Usp49, Fem1c, Cables2, Fbxl3, Rassf3, Nexn, Cdc73, Rif1, Lrp8, Tm7sf3,
Epcam, Drap1, AI837181, Pkn2, Kdm3b, Tmed2, Mapk14, Itpk1, Ythdc1, Crk, Set, Ep400, Mex3c, Ino80d, Nmd3, Azin1, Kras, Akap7, Rev1, Dap3, Trim44, Nap1l4, Vegfc, Mapre1, Etv5,
Zfp821, Wdfy3, Lamp1, Ccnj, Rasa2, Tmpo, Ube2q2, Lrrc8a, Ptbp2, Baz2b, Nadk2, Marchf7, Usp25, Slc7a5, Plxna1, Arl8a, Mtss2, Pacs1, Appbp2, Slc12a6, Mbd6, Wasf1, Thap1, Cdc40, Nadk,
Herpud2, Dhrs13, Setd2, Sec63, Pdgfc, Vps37a, Cnot7, Ilkap, Yrdc, Pxk, Actr2, 1110065P20Rik, Arl2bp, Sp1, Phf20l1, Nkd1, Adgra3, Stk24, Piezo1, Wwp2, Map3k3, Srf, Cdk16, Pdik1l, Pals2,
Ephb2, Nr2c2, Mmgt2, Lrrc75a, Pard6b, Btbd1, Ptprk, Ado, Sulf2, Sik1, Inafm2, Dennd1b, Ssbp4, Selenof, Oxr1, Hs2st1, Cebpg, Bcl2l11, Appl1, Ndst1, Zmym4, Tfdp1, Tcf4, Rbms1, Mb21d2,
Sun2, Spry2, Cfl2, Utp14b, Acsl3, Mapk8, Fzd3, Gm527, Pik3cb, Tmem183a, Rap2a, Slc38a2, Ppp6r2, Peli1, Nuak1, Polg, Ago2, Grsf1, Smarcad1, Rabgef1, Chrac1, Etnk1, Ppp2r5a, Asap2, Uba52,
Gbe1, Eml1, Cbx2, Trim33, Tmem132b, Zfp318, Zmym2, Anp32e, Sptan1, Zfp704, Tmem201, Rab35, Ywhaz, Tbkbp1, Nectin3, Gtf2ird1, Carnmt1, Slc25a15, Polr3e, Hs6st1, Endog, E2f3, Dot1l, Agfg1, Map2k4,
Ei24, Prdm4, Ppp1r9a, Sav1, Mcm9, Dynll2, Slc12a2, Macroh2a1, Fam162a, Mix23, Zfp706, Plcb4, Phf20, Tdp1, Srsf9, Farp1, Efcab11, E2f5, Sephs1, Smim19, Slc20a2, Aebp2, Erbin, Fam3c, Wdr48,
Rab5a, Hapstr1, Dst, Arhgap28, Zdhhc8, Ski, Zfyve9, Wwp1, Srpk1, Pum2, Brd3, Filip1l, Wrn, Purg, Rcbtb1, Faf1, Akap9, Urb2, Taf5l, Memo1, Socs5, Rps19, Puf60, E2f7, Ptp4a3,
Cyhr1, Bag2, Ralgapb, Maz, Fchsd2, Spred1, Smad1, Zfp148, Vezf1, Dock7, Cdc42ep1, Trim39, Tet2, Rrp8, Nfib, Ilk, Degs1, Ptpn14, Trim24, Slc25a28, Ccnjl, Tcp11l1, Foxp1, Sdccag8, Cep170,
Mcur1, Mast2, Ttc3, Pigp, Isoc1, Atxn2, Zc3h14, Ptpn12, Kctd20, Cd2ap, Kmt5a, Khdrbs3, Ilrun, Smurf1, Lrrc8b, Relt, Igf2bp2, Colgalt1, Ric1, Otud3, Mrpl40, Hira, Egr1, Usf3, Supt16,
Nova1, Tmem248, Rhbdf1, Shoc2, Prdm15, Bbip1, Pomgnt1, Esrra, Lrp6, Usp6nl, Ppp1cb, Paip1, Slc35e3, Kpna3, Kansl3, Amd2, Amd1, Zcrb1, Uimc1, Txndc16, Txndc12, Pphln1, Gpr137c, Btf3l4, Bsn,
Specc1, Spire1, Polr2m, Anapc11, Alyref, Xpo4, Ppp1ccb, Ppp1cc, Itgav, Zmynd19, Slc16a6, Sidt2, Mier2, Arsg, Chpt1, Trim7, Ppp4r1, Dnaja2, Sestd1, Lats2, Ndfip1, Marchf6, Nrip1, Ralbp1, Map3k7,
Atp1a1, Plekhm2, Nploc4, Mosmo, Rnf139, Ckap5, Dennd6a, Papola, Nup205, Nsf, Gpat4, Depdc7, Zdhhc21, Bcl7c, Bcl2, Prdm11, Jarid2, Septin7, Nek6, H2ac18, E130308A19Rik, Plekha5, Mcrip1, Map4k3, Susd6,
Tmem267, Tfdp2, Nfkbia, Numbl, Wnt9a, Trak1, Rmi1, Otub1, Hnrnpk, Donson, Rps3a1, Prkag2, Prmt3, Micu2, Fbxl14, Dvl1, Uhmk1, Zc3h18, Pcbp1, Gas2, Fancf, Dazap1, Tnk2, Usp33, Mycl,
Klhl8, Ctnnbip1, Srgap1, Rbfox2, Lpin2, Itsn1, Cryzl1, Bex3, Tomm20, Gapvd1, Ube2m, Purb, Cbl, Pcmt1, Nr2f6, Lats1, Pwwp2a, Bmpr2, Lsm6, Fam20b, Tmem268, Smarca4, Rhoq, Cdc42bpa, Rnf38,
Pacsin2, Zdhhc3, Homer1, Frmd4a, Fhip2b, Exosc7, Tpm4, Pip4k2a, Hacd2, Mef2d, Gsr, Smg1, Llgl1, Pdp1, Msantd3, Ube2g1, Ube2r2, Lrba, Marveld2, Ccdc88c, Dhx36, Ccdc50, Arhgap35, Nfyc, Slc39a7

Factor: Top2b (topoisomerase (DNA) II beta)
